PMC6430832-41467 2019 9307 MOESM11 ESM.xlsx-Data 8 A-Supplementary Data 8 A Correlation Between Immune Population Scores And ICK Gene Expressions With E-scores And S-scores CILK1
Homo sapiens, Enrichr library Rummagene kinases

Study: PMC6430832
Set type: gene sets mined from supplementary tables of open-access papers
Resource: https://rummagene.com/

Genes (66):
PDCD1LG2, VTCN1, VSIR, KIR2DL2, KIR3DL2, TNFSF9, BTLA, CD96, TNFRSF4, LAG3, IDO1, CD80, TNFSF14, PDCD1, CD160, CEACAM5, PSG4, CD27, CD274, IL2RB, TNFSF4, KIR2DL5B, KIR2DS4, PSG1, LGALS3,
CD28, ICOS, KIR2DL3, PSG6, KIR2DL4, TNFRSF14, CEACAM1, PSG8, TNFRSF9, PSG3, ADORA2A, KIR3DL3, PVR, KIR3DS1, CD86, LGALS9, CEACAM7, CEACAM6, KIR2DL1, KIR3DL1, KIR2DS3, KIR3DP1, KIR2DS2, CD70, HAVCR2,
CD276, CD40, CD226, KIR2DP1, KIR2DS5, CTLA4, KIR2DL5A, LGALS9B, PSG7, TNFRSF18, CD40LG, LGALS9C, PSG9, TNFSF18, TIGIT, KIR2DS1
